Relations of Homo sapiens CFAP54 in curated interaction databases, through Pathway Commons

CFAP54 interacts with AP2B1 (IntAct/BioGRID) [PMID 30021884]; ESR2 (BioGRID) [PMID 29509190]; NPM1 (IntAct/BioGRID) [PMID 30021884]; RARA (BioGRID) [PMID 30021884].